# chromo shadow domain binding

Organism: Bos taurus
Source: Gene Ontology annotations
Aspect: molecular function
Evidence codes: IEA electronic annotation

Binding to a chromo shadow domain, a protein domain that is distantly related, and found in association with, the chromo domain.

Genes annotated directly (3):
- LBR (lamin B receptor): enables, IEA
- NIPBL (NIPBL cohesin loading factor): enables, IEA
- TRIM28 (tripartite motif containing 28): enables, IEA

Identifier: GO:0070087
Synonyms: chromoshadow domain binding
Parent terms: is a protein domain specific binding
